SREBF1 (sterol regulatory element binding transcription factor 1)
Homo sapiens, ChEA3 tissue library, cervix

Content: genes co-expressed with the factor in samples of this tissue

Co-expressed genes (300):
PNPLA6, WDR6, ATP13A1, ABCA7, TYK2, NPHP4, ARFGAP1, MLLT6, MOV10, NAGLU, NISCH, CNNM3, GCN1, FASN, SGSM3, MZF1, SH3GLB2, CPSF1, SKIC2, ENGASE, DVL2, ABCA2, SPPL2B, TUBGCP6, MIGA2,
MAPK8IP3, DNM2, FAM193B, MOGS, ANAPC2, CLCNKA, HSF4, SCAP, CNTROB, CAD, ABCB8, MYO18A, ADCY3, POLG, CDK10, USP19, CENPT, NUP210, HACL2, FHIP1B, CLUH, CABIN1, PIEZO1, AGER, ADCY6,
FBF1, ACAP3, RABL6, MAN1B1, KCNK5, LENG8, PCSK9, PC, AGRN, PLXND1, CELSR2, TMEM94, PCNX3, KIFC2, SREBF2, CUL7, ACADVL, DGAT1, DHX30, TOP3B, PTPRS, WASH6P, ADAM15, ZNF692, SLC29A2,
SGSH, PDXK, STK11IP, NADSYN1, ULK3, TRMT2A, TCIRG1, RNF123, GHDC, SMG5, CYP2D7, ARHGEF17, SLC26A6, PILRB, POLRMT, MTMR9LP, CLSTN3, HIP1R, SCARB1, ZFTRAF1, HCN3, CORO6, SMPD4, SLC4A2, ZNF76,
SLC16A3, TRMU, TPCN1, CAMKK1, DHX34, ADAMTS13, RNF207, OBSCN, HDAC7, SCRN2, ACBD4, SLC38A10, ZFYVE27, TMEM132A, RAI1, STARD3, VARS1, AC093838.4, TAFAZZIN, SEC16A, NPDC1, FGFR4, THEM6, ILF3, USP20,
ZNF276, CLCN7, LZTR1, ESRP2, TSEN54, GIGYF1, FCSK, HMGXB3, DENND4B, ATRIP, DAZAP1, PCED1A, DHCR24, SGSM2, APBB3, FBXL6, EML3, TBCD, SIRT7, VAMP1, RHBDD3, CYBC1, LRRC45, FHIP2B, DELE1,
ZDHHC8, RAB17, INTS1, PFAS, GTPBP1, WHRN, TNFSF9, MYBBP1A, MAU2, CHRND, ATG4B, VARS2, SLC12A4, PIF1, ATAD3B, MAN2C1, SCRIB, FBXO46, LIME1, NADK, CFAP119, PLA2G6, MRI1, SNAPC4, PNKP,
TAF1C, SLC2A8, PKN3, TNK2, NAT9, TYSND1, TRIM65, ARHGAP45, HSPG2, NLGN2, LEMD2, DRG2, DPP7, RP4-583P15.15, FLYWCH1, ANKRD9, P4HB, STK25, NDOR1, GANAB, ENO3, ERBB2, FHOD1, PPIL2, KAT2A,
ZNF335, INPPL1, TSC2, CUL9, GPAA1, SNORC, ANKRD23, GGA1, HCFC1, CC2D1B, KIF18B, TBC1D29P, MCM5, CDH24, WASH3P, SNRNP200, MADD, PRSS56, NUP85, PLXNB2, WASH2P, SEMA3B, P3H4, ESPL1, TMEM63A,
CYP2D8P, LLGL2, PPP6R2, SLC3A2, FOXRED2, ZNF512B, PRDM15, MAN2A2, PPT2, GTF3C1, FANCA, SLC6A6, PAQR6, EVPL, TEPSIN, ATG9A, LRP8, TMEM161A, BRAT1, GCGR, TRMT1, TSPAN4, FAM229A, BMP1, MAST2,
FBXO44, QSOX2, SPAG4, IP6K2, BIN1, IL17RC, ECEL1, POR, CALML6, UBE2O, PLEKHH3, SLC5A6, EPHB4, CD151, JRK, ABTB2, CELSR1, SLC16A13, SARS2, TMEM259, KRABD3, SLC25A29, ZNF446, SCNN1D, ERCC2,
SLC12A9, PER1, NCLN, ACAD9, PCYT2, TAOK2, STRA6, RANGAP1, MATCAP1, SLC67A1, RHOT2, OBSL1, DMPK, CAPN10, CDK18, KIF22, COQ8B, ABCB6, RASSF1, RXRB, PPP2R3B, GLI4, ICAM5, SELENOO, L1CAM
